Organism: Mus musculus
Source: ChIP-Atlas target genes
Method: ChIP-seq peaks within 1 kb of the transcription start site, averaged over public experiments; at most 1,000 genes are listed

Genes ranked by mean peak score (28):
Erdr1x, Sspn, Spata31e2, Dux, Ifnz, Gm9758, Gm51573, Sfi1, Smarca5, Gm21190, Ccnd1, Erbb2, Nono, Cps1, Cdc25a, Cd44, Igf2, Abcb1a, Mmp14, Cdkn1a, Notch4, Kdr, Abcb5, Ptpn1, Ptpn2,
Sox2, G3bp1, Ar

Factor: Ybx1 (Y box protein 1)
